Organism: Mus musculus (genes given as human orthologs)
Source: Harmonizome dataset Allen Brain Atlas Adult Mouse Brain Tissue Gene Expression Profiles
Set type: tissue
Association: gene-tissue associations by differential expression of gene across tissues
Measurement: gene expression by in situ hybridization

High expression (274):
RRAD, TAFA2, SERINC1, HS3ST1, CCNE1, NR0B1, FBXO34, FUT2, NMT2, EPHA10, PCSK9, CNTN5, AP2M1, ERC2, PID1, PHYHIPL, NEGR1, SPEG, PLXND1, INTS7, DAB1, BCL7C, DOCK3, PDZRN3, HAS2,
INTS6L, DDA1, ROBO2, LIPG, DKK2, YPEL5, GUCY1A2, GPR162, TYROBP, SLC22A1, CMPK1, IRAG2, PPFIBP1, RPRM, SMC1B, SBSN, GPATCH1, TRIM9, PPM1L, ZFAND5, RTN4, PTN, C1QTNF4, PEX11G, TENM4,
KCTD11, SLC35A4, PPP4R1, IL12A, LRRC57, SLC30A3, OTUD6A, AP1S3, TMEM120B, VMP1, SELENOW, MICAL1, ZNF410, FIS1, LMO7, PDE6B, PHF21B, SPACA1, SLC24A2, PGBD1, GLB1L2, TXNDC15, LINGO2, BRINP1, ST14,
TFEC, MBLAC2, SCUBE1, NSUN5, ABHD12, NANOS2, NRTN, ELK3, DHRS3, CDHR1, PPP2R2C, PACSIN1, UBQLN4, RTN1, TRIM50, ARPP21, FYB2, NPEPL1, FAM163B, EPHA3, TOMM6, HMGCR, FBXO6, AP3M2, CNGA1,
NPBWR1, KLK5, NAB1, SIGLEC10, ACTR2, GASK1A, CSRNP2, PTPN6, BBIP1, FEM1A, SUN2, EPHA5, TSPEAR, HIP1, ACYP1, SNCB, CARM1, CIMAP1D, FBXO45, DKKL1, TWIST1, SEPTIN5, TTPAL, ATP2B2, ITGAV,
DDX27, KCNJ4, CHN1, MCEE, TNFRSF8, FRZB, EPHA6, NECAB3, ACKR1, NVL, ADAMTS8, PLD3, SCGB3A2, FRAS1, EHF, CLEC7A, PODNL1, PPP2CA, SNX18, FILIP1, CASP3, CRTAC1, GNB5, RPS6KB1, NAV1,
PDE4B, USP16, RNF130, WDR19, PRICKLE2, CENPT, ZBTB48, MN1, KCNIP3, KCNK2, PDE4A, PEX5, ZNF366, FJX1, PRKCQ, CCKBR, SSX2IP, TIAM1, GREM2, VSTM2B, LANCL2, MCRS1, SORCS2, EFNA1, GARIN2,
C5orf52, DNAJB11, C11orf97, ERN2, LONRF3, ARHGEF7, MTARC2, ZBED3, EGLN2, HRAS, NABP2, NDST4, RNPEPL1, PKNOX2, NIFK, SHPK, MPST, C10orf62, KCNS2, GPR152, DISC1, KCNH5, GAL3ST3, ELMO2, EEPD1,
NAGK, UNC13B, TTC9B, STRC, ZCCHC8, NUDT1, AK8, PROZ, TSSK2, SH3RF1, ADD2, CAMK2B, RSRC1, PPP1R2, EIPR1, UGT2B10, IGF2BP2, CYP46A1, CWC27, CFAP299, ANAPC13, MXD4, PSMB5, MEF2D, ARHGDIA,
JPT1, DNAL1, PFKP, PAWR, QTRT1, GLOD5, ZBTB34, RGS14, PRKAR2B, MELK, WDR76, DNAJC10, FSTL4, CDC42SE2, PRKCI, ZNF148, RNF224, ILF2, ATP1B1, FFAR2, ASCC2, FBXL6, HSD17B14, HACE1, SLC9A9,
GADD45G, TOX3, TNPO2, RASAL2, SERPINI1, CYP3A7, ERLEC1, APOB, PCNX2, GIPC1, C12orf71, POLR2E, TMEM35A, DLG1, PPP1R3C, IL34, DYNLT5, CRTC2, INS, PHYH, MZB1, SAA1, TFF3, ENDOU

Low expression (369):
MAEL, GNRHR, CXXC4, ADGRV1, SLC25A34, CXCL6, HYCC2, TAS2R13, MTUS2, IFNK, TNFSF13B, GIP, ZNF778, HYAL4, FANCC, GP2, RNF212, PALS2, GJB6, COL4A6, UBE2U, ENDOG, MTHFD1, GUCY2C, CAMP,
AMBN, EMB, DNAH12, ATP7A, SUN3, AP5B1, SPZ1, CYP4F2, PHLDB2, PRRG4, ITGA8, ITGB3BP, OGG1, C2CD4A, ARMH1, CRYGS, TIE1, SYT8, TAFAZZIN, PRSS41, DIO1, SLC1A7, KNDC1, NKAIN3, ITIH3,
ZNF496, AGBL1, KRTDAP, KCNJ8, ARHGAP12, MPI, AHNAK, P4HB, MAVS, DNAH5, IQSEC1, ICMT, CRYGN, GULP1, EPCIP, AK4, PLA2G12A, SLC16A3, SVOPL, KCTD8, CLDN17, SCNM1, CTRC, HCCS, SFXN5,
PROM2, SERPINB7, CAPNS1, ATP7B, CD63, OR51E1, ZPBP, ATP8B1, ANXA9, CDH1, ZNF566, CETN1, THEM4, NXT2, LGALS3BP, MMP20, ITPR3, TM9SF4, AICDA, CLK1, ACADL, SPAST, RAC3, PLCB4, ERMARD,
ALDOC, GNGT1, OR51S1, KNTC1, CLDN4, RRAS, LGI4, CES4A, TMEM41A, ANKRD29, GFRAL, CCDC120, SLC25A41, OR52B2, DDX55, CCDC18, CASP9, SCG3, NRBP1, GPC6, VGLL1, LIG3, CD151, RWDD2A, SLC25A31,
MB21D2, TEAD1, C5orf63, RAPGEF6, TSC22D3, CFAP65, MTRFR, TSPAN8, RALGDS, PEX7, PREX2, SSBP1, RERE, ANKRD22, RBL2, SMC6, KLF7, GGACT, FAM174A, ECI1, ODF4, KHDRBS2, ETNPPL, SYTL3, NID1,
GPLD1, HYKK, CCDC61, PRKRA, PKN3, TXNIP, OR3A3, OSTN, RTTN, ATP11A, KCTD5, GPR161, C1orf50, PKP3, FBXL13, UBE2L6, NBEAL2, CD55, PRLR, TPD52L2, CTIF, PNKD, TTC38, FCHSD2, CAVIN1,
HJURP, RUSF1, LAPTM4A, FSIP1, USP51, SLC25A10, SEMA3D, ANKRD55, PLG, FERMT3, TTC4, RP1, EPHB3, ZNF608, RNASE2, FAM163A, INSL6, NRSN1, CASQ1, FABP12, AKAP12, TRMU, PARVA, LRRC3C, POPDC1,
TRAF4, LCN9, LOC102723899, AIFM3, LY6G5B, OAT, PYGB, ELAPOR2, AGO3, OR52J3, ACLY, WNT2B, GRIK4, NPRL3, OR1M1, SPARCL1, TXNRD1, SERPINH1, LCAT, STK36, SLC16A1, SEMA4G, EFS, EBF3, PUS7L,
PGGHG, GRK4, HPGD, SAXO6, CDCA4, ZNF559-ZNF177, RPS15A, INTS11, SCARF2, ADGB, PPIE, IFNB1, CLEC14A, NOTCH2, PTGFR, LMTK1, LSAMP, PCDHB2, OR6F1, COTL1, HEMK1, CREBL2, IGDCC4, MED21, PALS1,
ZFP91, NRN1L, CCL17, CFAP70, AGMO, IGSF23, PRDX1, ABHD10, PILRA, IL5, A4GALT, TSPAN6, NDUFA1, UBA2, MANBA, SNX32, METTL15, CABYR, EDIL3, MC3R, ABCA12, VWF, DTX1, MYL2, TCF12,
TAF9B, CD46, ANXA4, CCL25, LMO4, HTRA2, RPS17, PSTPIP1, PKD2L1, AZIN2, CSHL1, RDM1, CCDC42, RPTN, RPE65, NTN4, CDHR4, ZNRF4, NLRC5, TMT1A, CMTM8, CYP2C8, MYO1A, PAQR8, UBE2J1,
WDR77, AMPD1, RPRD1B, TNS1, SELENBP1, PCM1, PCID2, ODAD2, PSME3, IER3, PCOLCE, SAMD10, PAK4, PCDH9, BBX, STEAP3, HSPD1, FNDC8, C4orf36, RIMKLB, SAMD3, ZNF622, DDIAS, MYB, SOX17,
RPL27A, VSIG10, MROH7, PLXNA1, SLC6A13, XRCC2, OR7C1, PHLPP1, ADIPOR2, CA13, LOC101929327, PSMD5, DDX31, TPCN2, ADAM30, SCAF11, CDH5, BLOC1S5, PREP, NKAIN4, ZCCHC24, RASSF8, RHOF, MVB12B, TBKBP1,
SPO11, DSG3, NEDD9, MRPL41, A3GALT2, NMRK2, PLD5, RCL1, CCDC82, ATE1, TPH2, C9orf72, ANXA2, MRPS15, IPO8, COL13A1, SALL4, NAGS, GPATCH2

Set: layer 2 of VPrP cortex
